achromatopsia 4
Xenopus laevis, Alliance of Genome Resources disease annotations

An achromatopsia that has material basis in homozygous or compound heterozygous mutation in the GNAT2 gene on chromosome 1p13.

Identifier: DOID:0110010
Synonyms: ACHM4; GNAT2-RELATED CONDITION; GNAT2-RELATED DISORDERS
Parent terms: is a achromatopsia; is a Hereditary Eye Diseases
Evidence codes: IEA electronic annotation

Associated genes (1):
- gnat2.S (guanine nucleotide binding protein (G protein), alpha transducing activity polypeptide 2 S homeolog): implicated via orthology, IEA based on GNAT2 (Hsa)
